Relations of Homo sapiens PIEZO2 in MSigDB transcription factor motif sets, through Pathway Commons

PIEZO2 has its expression controlled by AR; HNF4A; PGR.